GO Molecular Function Annotations 2025
Organism: Homo sapiens
Source: Harmonizome
curated annotations of genes with molecular functions

AF-1 domain binding: HEYL
  Interacting selectively and non-covalently with the AF-1 domain of a protein, a ligand-independent transactivation domain which is required for the full transcriptional activity of the receptor. (Gene Ontology, GO_0050683)
MHC class Ib protein complex binding: CYRIB, KLRD1, LILRB1, LILRB2
double-stranded DNA endonuclease activity: RAG1
TFIIIC-class transcription factor complex binding: BDP1, MTOR
F-box domain binding: PRKN, SKP1, STYX
  Interacting selectively and non-covalently with an F-box domain of a protein. (Gene Ontology, GO_1990444)
CDP phosphatase activity: ENTPD4, ENTPD5, ENTPD6
DNA-methyltransferase activity: DNMT1, DNMT3A, DNMT3B, HEMK2, METTL4, MGMT
  Catalysis of the transfer of a methyl group to a DNA molecule. (Gene Ontology, GO_0009008)
telomeric repeat-containing RNA binding: HNRNPA1, KDM1A
double-stranded DNA helicase activity: IGHMBP2, RECQL, UPF1
ciliary neurotrophic factor binding: IL6R
  Interacting selectively and non-covalently with the cytokine ciliary neurotrophic factor. (Gene Ontology, GO_0070119)
fructokinase activity: HKDC1, HOOK2, HOOK3, MAP4K2, TAC4
  Catalysis of the reaction: ATP + D-fructose = ADP + D-fructose 6-phosphate. (Gene Ontology, GO_0008865)
BH3 domain binding: BAX, BCL2, BCL2L1, IRGM, MCL1, RACK1
  Interacting selectively and non-covalently with the BH3 domain of a protein of the Bcl-2 family. The BH3 domain is a potent death domain and has an important role in protein-protein interactions and in cell death. (Gene Ontology, GO_0051434)
Y-form DNA binding: BLM, MEN1, RAD18, WRN
  Interacting selectively and non-covalently with segment of DNA shaped like a Y. This shape occurs when DNA contains a region of paired double-stranded DNA on one end and a region of unpaired DNA strands on the opposite end. (Gene Ontology, GO_0000403)
kringle domain binding: CLEC3B
  Interacting selectively and non-covalently with a kringle domain. Kringle domains are protein domains that fold into large loops stabilized by 3 disulfide linkages, and are important in protein-protein interactions with blood coagulation factors. (Gene Ontology, GO_0036143)
hemi-methylated DNA-binding: EGR1, UHRF1, WT1
  Interacting selectively and non-covalently with double-stranded hemi-methylated DNA at replication foci (one strand methylated, while the other strand is unmethylated). Methylation of cytosine or adenine in DNA is an important mechanism for establishing stable heritable epigenetic marks. (Gene Ontology, GO_0044729)
all-trans retinal binding: ABCA4, ADH7, CYP27C1, CYP2W1, OPN3
  Interacting selectively and non-covalently with all-trans retinal, a compound that plays an important role in the visual process in most vertebrates. All-trans retinal (trans r., visual yellow) results from the bleaching of rhodopsin by light, in which the 11-cis form is converted to the all-trans form. Retinal is one of the forms of vitamin A. (Gene Ontology, GO_0005503)
pyrimidine ribonucleotide binding: MTPAP
  Interacting selectively and non-covalently with a pyrimidine ribonucleotide, any compound consisting of a pyrimidine ribonucleoside that is esterified with (ortho)phosphate or an oligophosphate at any hydroxyl group on the ribose moiety. (Gene Ontology, GO_0032557)
L-iduronidase activity: IDUA
  Catalysis of the hydrolysis of alpha-L-iduronosidic linkages in dermatan sulfate. (Gene Ontology, GO_0003940)
telomeric G-quadruplex DNA binding: BLM, POT1, WRN
phosphoamidase activity: ALPL
olfactory receptor binding: REEP1, RTP1, RTP2, RTP3, RTP4, RTP5
  Interacting selectively and non-covalently with an olfactory receptor. (Gene Ontology, GO_0031849)
CTPase activity: ABCE1, DDX3X, ENTPD4, ENTPD7
  Catalysis of the reaction: CTP + H2O = CDP + phosphate. May or may not be coupled to another reaction. (Gene Ontology, GO_0043273)
ferroxidase activity: CP, FTH1, FTMT, FXN, HEPH, HEPHL1
  Catalysis of the reaction: 4 Fe2+ + 4 H+ + O2 = 4 Fe3+ + 2 H2O. (Gene Ontology, GO_0004322)
TFIIB-class transcription factor binding: ESR1, FOXF2, TBP, TCF7L2
  Interacting selectively and non-covalently with a basal RNA polymerase II transcription factor of the TFIIB class, one of the factors involved in formation of the preinitiation complex (PIC) by RNA polymerase II and defined as a basal or general transcription factor. (Gene Ontology, GO_0001093)
mRNA CDS binding: RBM24, RBPMS, UNK
7S RNA binding: EXOSC2, SRP19, SRP54, SRP68, SRP72
  Interacting selectively and non-covalently with 7S RNA, the RNA component of the signal recognition particle (SRP). (Gene Ontology, GO_0008312)
supercoiled DNA binding: ABL1, HMGB1, HMGB2, PSIP1, RPS3, TOP1
  Interacting selectively and non-covalently with supercoiled DNA. For example, during replication and transcription, template DNA is negatively supercoiled in the receding downstream DNA and positively supercoiled in the approaching downstream DNA. (Gene Ontology, GO_0097100)
NACHT domain binding: CARD8, TRIM16
  Interacting selectively and non-covalently with a NACHT (NAIP, CIITA, HET-E and TP1) domain. The NACHT domain consists of seven distinct conserved motifs, including an ATP/GTPase specific P-loop, a Mg(2+)-binding site and five more specific motifs. (Gene Ontology, GO_0032089)
SAM domain binding: DGKH, L3MBTL1
  Interacting selectively and non-covalently with a SAM (Sterile Alpha Motif) domain, which is a 70-amino acid protein sequence that participates in protein-protein, protein-lipid, and protein-RNA interactions and is conserved from lower to higher eukaryotes. (Gene Ontology, GO_0032093)
histone pre-mRNA stem-loop binding: ERI1, SLBP
  Interacting selectively and non-covalently with a conserved stem-loop structure found in histone pre-mRNAs. (Gene Ontology, GO_0071207)
